# mesenchyme derived from trunk neural crest

Organism: Danio rerio
Source: Alliance of Genome Resources curated wild-type expression
Aspect: zebrafish anatomy

Genes expressed here (1):
- crestin (crestin): (Pharyngula:Prim-15, RNA in situ) PMID:15731351; (Pharyngula:Prim-15, RNA in situ) PMID:16228014

Further genes annotated to more specific terms (1):
tnnt2c

Identifier: ZFA:0000999
Parent terms: is a trunk mesenchyme
Child terms with annotated genes: medial migration pathway mesenchyme (1)
